skeletal myofibril assembly
Canis lupus familiaris, Gene Ontology annotations

The process whose specific outcome is the progression of the skeletal myofibril over time, from its formation to the mature structure. A skeletal myofibril is a myofibril specific to skeletal muscle cells.

Identifier: GO:0014866
Parent terms: is a myofibril assembly
Child terms with annotated genes: skeletal muscle thin filament assembly (5); skeletal muscle myosin thick filament assembly (2)
Aspect: biological process
Evidence codes: IEA electronic annotation

Genes annotated directly (2):
- CFLAR (CASP8 and FADD like apoptosis regulator): involved in, IEA
- PLEC (plectin): involved in, IEA

Further genes annotated to more specific terms (5):
- TTN (titin)
- PROX1 (prospero homeobox 1)
- ACTA1 (actin alpha 1, skeletal muscle)
- LMOD3 (leiomodin 3)
- TCAP (titin-cap)
